Organism: Caenorhabditis elegans
Source: TF2DNA, genes with a predicted binding site upstream (part 1 of 4)

Predicted targets (10391):
21ur-10290, 21ur-11407, 21ur-11429, 21ur-11728, 21ur-12313, 21ur-12337, 21ur-13999, 21ur-14258, 21ur-14437, 21ur-14670, 21ur-14777, 21ur-15319, 21ur-15455, 21ur-15540, 21ur-4153, 2L52.1, aagr-1, aagr-3, aaim-1, aak-1, aakb-2, aakg-2, aakg-4, aakg-5, aass-1,
aat-2, aat-6, aat-7, aat-8, aat-9, aatf-1, abcf-1, abch-1, abcx-1, abf-1, abf-2, abhd-11.1, abhd-12, abhd-3.2, abhd-5.2, abl-1, abt-1, abt-2, abt-5, abtm-1, abts-2, abts-3, abts-4, abu-1, abu-11,
abu-13, abu-15, abu-2, abu-3, abu-4, abu-5, abu-6, abu-7, abu-8, abu-9, AC3.12, AC3.5, AC7.3, AC8.10, AC8.12, AC8.3, AC8.7, acaa-2, acbp-1, acc-1, acc-4, acd-1, acd-4, acdh-1, acdh-12,
acdh-13, acdh-2, acdh-5, acdh-6, acdh-7, acds-10, ace-1, acer-1, acin-1, acl-12, acl-13, acl-2, acl-3, acl-7, acl-8, acly-1, acox-1.2, acox-1.4, acox-1.5, acp-1, acp-6, acp-7, acr-16, acr-18, acr-20,
acr-23, acr-24, acr-25, acr-5, acr-7, acr-8, acs-12, acs-14, acs-16, acs-20, acs-22, acs-23, acs-3, acs-4, acs-6, acs-7, acy-3, adah-1, adal-1, adbp-1, adbp-2, add-1, adm-2, adpr-1, adr-2,
ads-1, adsl-1, adss-1, adt-1, aex-3, aex-5, aexr-2, aexr-3, afd-1, aff-1, affl-2, afmd-1, afmd-2, age-1, agef-1, agmo-1, agns-1, agr-1, agt-1, agt-2, agxt-1, AH6.3, AH9.3, aho-3, ahr-1,
ahsa-1, ain-1, ain-2, ajm-1, aka-1, akap-1, akir-1, aldo-1, aldo-2, alfa-1, alg-1, alg-3, algn-1, algn-12, algn-5, algn-7, alh-1, alh-10, alh-11, alh-4, alh-6, alh-7, alkb-1, alkb-7, aly-3,
ama-1, aman-2, amt-1, amt-2, amt-3, amt-4, amx-1, amx-2, anc-1, ani-1, ani-2, ani-3, anmt-1, anmt-2, anmt-3, anoh-1, anoh-2, anp-1, ant-1.2, ant-1.3, ant-1.4, aos-1, apa-2, apb-3, apc-1,
apg-1, aph-2, apm-1, app-1, aprt-1, aps-1, apt-9, aptf-1, apx-1, aqp-10, aqp-11, aqp-3, aqp-6, aqp-9, arcp-1, arf-5, arf-6, arg-1, argk-1, ari-1.2, ari-1.3, ari-2, ark-1, arl-5, arl-8,
arp-1, arp-11, arrd-1, arrd-11, arrd-12, arrd-14, arrd-15, arrd-16, arrd-18, arrd-19, arrd-2, arrd-20, arrd-21, arrd-22, arrd-23, arrd-28, arrd-4, arrd-5, arrd-9, art-1, arx-1, arx-2, arx-3, arx-5, asb-1,
asb-2, ascc-1, asd-2, asg-2, ash-2, asic-1, asm-1, asna-2, asns-1, asp-1, asp-13, asp-15, asp-16, asp-17, asp-2, asp-6, asp-7, asp-8, aspm-1, asps-1, ast-1, atad-3, atf-7, atg-3, atg-5,
atg-9, atgp-2, athp-1, athp-2, atl-1, atn-1, atp-1, atp-2, atp-4, atp-5, atrn-1, attf-6, ave-1, avr-15, B0001.2, B0001.8, B0019.2, B0024.15, B0024.18, B0024.3, B0025.4, B0034.5, B0034.7, B0035.13, B0035.15,
B0035.21, B0041.5, B0041.8, B0198.2, B0205.12, B0205.13, B0205.14, B0205.4, B0205.8, B0207.1, B0207.11, B0207.2, B0207.5, B0207.7, B0207.9, B0212.3, B0212.6, B0218.5, B0218.7, B0222.10, B0222.11, B0222.5, B0228.1, B0228.8, B0238.9,
B0244.5, B0244.9, B0250.5, B0250.7, B0250.8, B0252.1, B0252.3, B0261.5, B0261.6, B0261.8, B0272.4, B0273.115, B0280.11, B0280.17, B0280.7, B0280.9, B0281.4, B0281.6, B0294.1, B0294.3, B0302.5, B0303.14, B0303.7, B0304.4, B0310.1,
B0310.3, B0336.12, B0336.13, B0348.1, B0348.2, B0361.11, B0361.3, B0361.9, B0365.9, B0391.3, B0393.8, B0393.9, B0403.5, B0403.6, B0410.3, B0416.2, B0416.7, B0432.10, B0432.6, B0432.8, B0432.9, B0454.8, B0462.5, B0464.6, B0464.9,
B0478.3, B0495.9, B0496.1, B0496.2, B0507.1, B0507.15, B0507.4, B0507.5, B0511.17, B0513.4, B0513.6, B0524.2, B0524.3, B0524.4, B0545.4, B0546.3, B0546.4, B0554.5, B0554.7, B0563.10, B0563.5, B0563.6, B0563.7, B0563.9, bag-1,
BAH-4, bam-2, bar-1, bas-1, basl-1, bath-15, bath-2, bath-21, bath-23, bath-24, bath-25, bath-26, bath-28, bath-29, bath-30, bath-33, bath-36, bath-38, bath-4, bath-40, bath-43, bath-45, bath-46, bath-5, bath-7,
bbln-1, bbs-1, bbs-2, bbs-5, bbs-9, bcas-2, bcat-1, bcc-1, bcf-1, bckd-1A, bckd-1B, bcl-11, bcl-7, bcmo-1, bcmo-2, bcs-1, BE10.3, BE10.4, bec-1, bed-2, best-12, best-13, best-14, best-15, best-19,
best-20, best-21, best-23, best-26, best-6, best-8, bgal-1, bgal-2, bgnt-1.1, bgnt-1.2, bgnt-1.4, bgnt-1.6, bgnt-1.7, bgnt-1.8, bicd-1, bir-2, bli-3, bli-4, bli-5, bli-6, blos-2, blos-9, bltp-3B, bmk-1, bnc-1,
bpl-1, bra-1, brap-2, brc-1, brd-1, bre-1, bre-2, bre-4, bre-5, brf-1, bris-1, bro-1, btb-12, btb-13, btb-14, btb-17, btb-18, btb-19, btb-20, btb-21, btb-3, btb-4, btbd-10, btbz-2, btf-1,
bub-1, bub-3, bud-13, bus-17, bus-18, byn-1, C01A2.4, C01A2.6, C01B10.11, C01B10.3, C01B10.9, C01B4.7, C01B4.8, C01B7.7, C01B9.1, C01C4.3, C01G10.1, C01G10.10, C01G10.14, C01G10.7, C01G10.9, C01G12.13, C01G5.3, C01G5.5, C01G6.2,
C01H6.3, C02B10.3, C02B10.4, C02B4.3, C02B8.1, C02B8.6, C02E7.10, C02E7.6, C02E7.7, C02E7.8, C02F12.9, C02F5.13, C02F5.5, C02G6.3, C03A7.13, C03B1.1, C03B1.2, C03B1.3, C03B1.4, C03B1.5, C03B1.6, C03B1.7, C03C10.2, C03C10.5, C03C10.7,
C03C11.1, C03F11.2, C03F11.4, C03G6.6, C03H12.1, C03H5.6, C03H5.9, C04A11.2, C04B4.2, C04B4.5, C04C3.14, C04C3.4, C04C3.6, C04C3.7, C04E6.5, C04E6.7, C04E7.3, C04E7.4, C04F12.12, C04F12.7, C04F12.8, C04F5.8, C04F5.9, C04G6.13, C04G6.2,
C04G6.4, C04H5.7, C05A2.4, C05B5.11, C05B5.12, C05B5.2, C05C10.3, C05C10.8, C05C12.1, C05C12.4, C05C12.6, C05C8.5, C05D10.4, C05D2.8, C05D9.3, C05D9.9, C05E11.2, C05E11.6, C05E11.7, C05E4.7, C05G5.1, C05G5.3, C06A1.6, C06A5.10, C06A6.2,
C06A6.7, C06A8.6, C06B3.1, C06B3.16, C06B8.2, C06C3.10, C06C3.3, C06C3.7, C06C3.9, C06C6.8, C06C6.9, C06E1.11, C06E1.7, C06E2.1, C06E4.1, C06E4.2, C06E4.3, C06E4.4, C06E4.6, C06E7.2, C06E7.4, C06E8.5, C06G1.1, C06G3.3, C06G3.4,
C06G4.6, C06H2.7, C06H5.6, C07A12.18, C07A9.13, C07B5.6, C07B5.8, C07D10.6, C07D8.5, C07E3.4, C07E3.8, C07E3.9, C07G1.6, C07G1.7, C07G3.10, C07G3.8, C07H4.1, C08A9.3, C08B11.9, C08B6.11, C08B6.14, C08B6.8, C08E3.13, C08E3.15, C08E8.1,
C08E8.10, C08E8.5, C08E8.6, C08E8.9, C08F1.6, C08F11.1, C08F11.13, C08F11.17, C08F11.2, C08F11.3, C08F11.7, C08F8.3, C08F8.6, C08F8.9, C08G5.3, C08G9.2, C08H9.15, C09B7.2, C09B9.2, C09B9.85, C09D4.1, C09D4.2, C09D4.6, C09E7.4, C09E7.5,
C09E7.7, C09E7.8, C09E7.9, C09F12.2, C09F9.1, C09G1.2, C09G1.4, C09G12.17, C09G12.5, C09G4.4, C09G5.13, C09G5.7, C09G9.1, C09G9.3, C09H10.9, C09H5.7, C10A4.1, C10A4.13, C10A4.2, C10A4.3, C10A4.4, C10A4.7, C10B5.1, C10C5.5, C10C6.13,
C10C6.3, C10C6.7, C10E2.4, C10E2.5, C10F3.7, C10G11.8, C10G8.2, C10G8.4, C10H11.7, C11D2.7, C11G6.2, C11H1.5, C11H1.7, C12D5.9, C12D8.13, C12D8.20, C12D8.21, C13A2.10, C13A2.4, C13A2.9, C13B4.1, C13B7.6, C13C4.7, C13F10.5, C13F10.7,
C14A11.2, C14A11.9, C14A4.7, C14A6.12, C14B1.2, C14B1.7, C14B4.2, C14B9.10, C14B9.2, C14C10.1, C14C10.2, C14C11.1, C14C11.4, C14C6.12, C14C6.3, C14C6.5, C14C6.7, C14E2.3, C14E2.5, C14E2.6, C14F11.7, C14H10.2, C15A11.2, C15B12.4, C15B12.8,
C15C7.6, C15C8.4, C15C8.6, C15C8.7, C15F1.1, C15F1.5, C15F1.8, C15H11.1, C15H11.10, C15H7.3, C15H9.11, C15H9.9, C16A11.10, C16A11.4, C16A11.5, C16A11.7, C16A3.2, C16A3.5, C16C10.1, C16C10.13, C16C10.8, C16C10.9, C16C2.4, C16C4.1, C16C8.11,
C16C8.12, C16C8.14, C16C8.17, C16C8.18, C16C8.21, C16C8.22, C16C8.8, C16D2.3, C16D9.3, C16D9.5, C17A2.3, C17A2.4, C17A2.7, C17B7.10, C17B7.3, C17B7.8, C17B7.9, C17C3.11, C17C3.13, C17C3.15, C17C3.5, C17C3.9, C17D12.3, C17E4.10, C17E4.11,
C17E4.2, C17E7.13, C17E7.9, C17F3.1, C17F4.11, C17F4.2, C17F4.7, C17F4.8, C17G1.14, C17G1.5, C17G10.1, C17G10.3, C17G10.6, C17G10.7, C17H11.1, C17H11.2, C17H11.4, C17H11.5, C17H11.6, C17H12.10, C17H12.12, C17H12.3, C17H12.5, C17H12.6, C18A11.4,
C18A3.11, C18A3.3, C18A3.7, C18B12.4, C18B2.4, C18C4.5, C18C4.7, C18D11.1, C18D11.10, C18D11.7, C18D11.9, C18D4.6, C18E3.1, C18E9.5, C18E9.7, C18E9.9, C18F10.2, C18G1.1, C18G1.8, C18H2.2, C18H2.3, C18H7.1, C18H7.10, C18H7.11, C18H7.13,
C18H7.4, C18H7.5, C18H7.7, C18H9.5, C18H9.6, C23G10.1, C23G10.10, C23G10.5, C23G10.7, C23H4.6, C23H5.8, C24A11.2, C24A3.4, C24B9.3, C24D10.4, C24D10.6, C24D10.9, C24F3.2, C24G6.8, C24H10.2, C24H12.10, C24H12.2, C24H12.4, C24H12.7, C24H12.8,
C25A1.16, C25A11.10, C25A6.1, C25B8.8, C25D7.16, C25D7.5, C25E10.12, C25E10.4, C25F6.8, C25F9.11, C25F9.12, C25F9.8, C25G4.2, C25G6.3, C25H3.1, C25H3.3, C26B2.5, C26B2.8, C26B9.1, C26B9.2, C26B9.6, C26B9.7, C26C6.4, C26C6.6, C26C6.8,
C26D10.4, C26D10.7, C26E1.1, C26E1.2, C26E6.12, C26F1.1, C26F1.3, C26G2.2, C27A2.12, C27A2.8, C27A7.9, C27B7.6, C27B7.9, C27C12.3, C27C7.5, C27C7.7, C27D6.1, C27D6.3, C27D9.1, C27F2.4, C27F2.7, C27F2.9, C27H2.2, C27H5.6, C27H6.8,
C27H6.9, C28A5.1, C28A5.6, C28C12.12, C28D4.4, C28D4.5, C28D4.7, C28F5.4, C28G1.10, C28H8.7, C28H8.8, C29A12.22, C29A12.6, C29E4.12, C29E4.14, C29E4.15, C29F3.7, C29F4.3, C29F5.5, C29F5.8, C29F7.2, C29F7.3, C29F9.2, C29F9.8, C29F9.9,
C29G2.1, C29G2.2, C29G2.3, C29G2.6, C29H12.6, C30A5.10, C30A5.4, C30B5.2, C30E1.2, C30E1.3, C30E1.4, C30E1.7, C30F12.3, C30F12.4, C30F12.5, C30F2.2, C30G12.2, C30G12.6, C30G4.2, C30G4.4, C30G4.5, C30G7.3, C30G7.5, C30H6.12, C30H6.5,
C30H6.8, C30H6.9, C31A11.13, C31B8.2, C31B8.9, C31C9.7, C31E10.1, C31G12.1, C31H1.7, C31H2.14, C31H5.1, C31H5.4, C31H5.5, C32A9.1, C32B5.13, C32B5.7, C32D5.10, C32D5.12, C32D5.7, C32E8.1, C32E8.12, C32E8.4, C32F10.8, C32H11.11, C32H11.4,
C33A12.4, C33B4.4, C33C12.10, C33D3.4, C33D3.5, C33E10.1, C33E10.6, C33F10.1, C33F10.11, C33F10.12, C33F10.4, C33G3.4, C33G3.6, C33G8.2, C33H5.1, C34B2.11, C34B2.3, C34B2.4, C34B4.2, C34B4.4, C34B4.5, C34B7.1, C34C12.1, C34C12.7, C34C12.8,
C34C12.9, C34C6.10, C34D10.1, C34D4.2, C34E10.10, C34E11.4, C34E7.3, C34F11.1, C34F11.5, C34F11.8, C34F6.1, C34F6.10, C34F6.11, C34F6.12, C34F6.9, C34G6.3, C35A11.2, C35A11.4, C35A5.4, C35B1.5, C35B1.8, C35B1.9, C35C5.8, C35D10.1, C35D10.10,
C35D10.17, C35D10.3, C35D10.5, C35D10.6, C35D6.3, C35E7.11, C35E7.2, C35E7.4, C36A4.4, C36B1.11, C36B1.14, C36B1.6, C36B7.1, C36B7.3, C36B7.4, C36C5.12, C36C5.15, C36C5.4, C36C9.5, C36E6.2, C36E6.8, C36E8.6, C36H8.1, C37A5.11, C37A5.3,
C37A5.5, C37A5.7, C37C3.1, C37C3.10, C37C3.2, C37E2.3, C37H5.13, C38C10.3, C38C3.7, C38C3.8, C38C6.3, C38D4.7, C38D9.13, C38D9.2, C38D9.8, C38H2.3, C39B10.1, C39B10.4, C39B10.5, C39B10.7, C39B5.10, C39B5.14, C39B5.5, C39B5.6, C39D10.1,
C39D10.5, C39D10.7, C39D10.8, C39F7.5, C40A11.2, C40A11.3, C40A11.6, C40A11.7, C40A11.8, C40C9.4, C40H1.2, C40H1.7, C40H1.8, C40H1.9, C41C4.9, C41D11.10, C41D11.4, C41D11.9, C41D7.1, C41G6.13, C41G7.15, C41G7.8, C41H7.1, C41H7.9, C42C1.6,
C42D8.1, C43C3.4, C43D7.7, C43D7.8, C43E11.12, C43E11.5, C43F9.4, C44B11.1, C44B11.6, C44B12.3, C44B12.6, C44B12.9, C44B9.2, C44B9.3, C44C1.1, C44C1.6, C44C10.11, C44C10.15, C44C10.9, C44C11.6, C44E12.1, C44H4.6, C44H4.8, C44H9.5, C44H9.7,
C45B11.2, C45B11.5, C45B11.8, C45B2.6, C45B2.8, C45E1.5, C45G9.10, C45G9.4, C45G9.8, C45G9.9, C45H4.14, C45H4.18, C46A5.1, C46A5.6, C46C2.3, C46C2.5, C46C2.6, C46E10.1, C46E10.2, C46E10.9, C46F11.4, C46F11.5, C46F4.3, C46G7.1, C46G7.5,
C46H11.1, C46H11.10, C46H11.6, C46H3.3, C47A10.12, C47A4.5, C47B2.9, C47C12.2, C47D12.2, C47D12.5, C47E12.12, C47E12.2, C47E8.3, C47E8.9, C47G2.3, C47G2.4, C47G2.8, C48B4.11, C48B4.12, C48B4.13, C48B4.3, C48B4.6, C48B4.7, C48B4.9, C48B6.2,
C48B6.4, C48B6.9, C48D1.1, C48E7.6, C49A1.1, C49A9.1, C49A9.2, C49A9.3, C49A9.5, C49A9.6, C49A9.9, C49C3.11, C49C3.21, C49C3.7, C49C3.8, C49C3.9, C49C8.2, C49C8.6, C49D10.7, C49F5.5, C49F5.8, C49G7.12, C49G7.7, C49G9.2, C49H3.12,
C49H3.3, C50A2.3, C50A2.7, C50B6.1, C50B6.7, C50B8.5, C50B8.6, C50C3.1, C50C3.5, C50D2.10, C50D2.6, C50D2.7, C50E10.1, C50E10.2, C50E3.11, C50E3.12, C50E3.5, C50E3.6, C50F2.1, C50F2.2, C50F2.5, C50F2.7, C50F4.12, C50F4.6, C50F7.5,
C50H2.13, C50H2.4, C51E3.6, C51E3.9, C52A11.3, C52A11.5, C52B11.4, C52B9.10, C52D10.1, C52D10.3, C52E2.2, C52E2.3, C52E2.4, C52E4.7, C52G5.2, C53A3.3, C53A5.16, C53B4.2, C53B4.3, C53B7.2, C53B7.3, C53C11.5, C53D5.5, C53D6.10, C53D6.6,
C53D6.7, C53H9.3, C54A12.3, C54C6.11, C54C6.4, C54C8.3, C54D10.10, C54D10.13, C54D10.4, C54D2.6, C54E10.10, C54E10.11, C54E10.6, C54E10.7, C54E4.4, C54E4.5, C54F6.15, C54F6.16, C54F6.18, C54F6.6, C54G4.9, C54G6.2, C54H2.4, C55A1.1, C55A1.6,
C55A1.7, C55A1.9, C55A6.10, C55A6.11, C55A6.3, C55A6.4, C55A6.6, C55A6.7, C55C2.4, C55C3.1, C55C3.6, C56A3.4, C56C10.7, C56C10.9, C56E10.3, C56E6.4, C56E6.7, C56E6.9, C56G3.2, C56G7.2, cacn-1, cah-1, cah-2, cah-3, cal-1,
cal-3, cal-4, cal-5, cal-6, cal-7, cal-8, calf-1, calm-1, calu-1, calu-2, cam-1, camt-1, cand-1, capa-1, capg-1, car-1, cas-1, casc-3, cash-1, catp-1, catp-6, catp-7, cav-1, cblc-1, cbn-1,
cbp-3, cbpl-1, cbs-2, CC8.1, CC8.3, cca-1, ccar-1, ccch-2, ccch-3, cccp-1, ccd-5, ccdc-149, ccdc-47, ccdc-55, ccep-135, ccep-290, ccep-97, ccg-1, cchl-1, ccm-2, ccpp-6, cct-1, cct-3, cct-5, cct-6,
cct-8, CD4.1, CD4.5, CD4.8, cdap-2, cdc-14, cdc-25.4, cdc-26, cdc-37, cdc-42, cdc-48.1, cdc-48.2, cdc-6, cdc-7, cdd-2, cdh-12, cdh-3, cdh-4, cdh-7, cdk-11.1, cdk-14, cdk-2, cdk-4, cdk-9, cdo-1,
cdr-2, cdr-6, cdt-1, CE7X_3.2, cebp-2, cec-2, cec-3, cec-5, cec-7, cec-8, ced-1, ced-10, ced-11, ced-12, ced-2, ced-3, ced-6, ced-7, ced-9, ceeh-1, ceeh-2, ceh-10, ceh-12, ceh-13, ceh-17,
ceh-18, ceh-19, ceh-2, ceh-21, ceh-22, ceh-27, ceh-31, ceh-32, ceh-33, ceh-36, ceh-37, ceh-38, ceh-39, ceh-40, ceh-41, ceh-43, ceh-44, ceh-45, ceh-48, ceh-5, ceh-51, ceh-57, ceh-58, ceh-81, ceh-87,
ceh-88, ceh-9, ceh-91, ceh-92, ceh-99, cel-1, cep-1, cepr-104.1, cepr-104.3, ces-2, cest-1.1, cest-12, cest-15, cest-16, cest-19, cest-2.2, cest-2.3, cest-24, cest-26, cest-27, cest-29, cest-33, cest-35.2, cest-9.1, cex-2,
cey-1, cfap-36, cfh-1, cfim-1, cfim-2, cfp-1, cgef-1, cgr-1, cgt-2, chaf-2, chat-1, chc-1, chd-3, chdh-1, che-11, che-13, che-14, che-3, che-7, chhy-1, chil-10, chil-11, chil-15, chil-16, chil-23,
chil-25, chil-7, chil-8, chk-1, chk-2, chkr-2, chl-1, chn-1, chpf-2, chs-2, chst-1, cht-2, cht-5, cht-6, chtb-1, chtl-1, cic-1, cid-1, cif-1, cil-7, cip-2A, cisd-1, cisd-3.1, cisd-3.2, cit-1.1,
citk-2, cka-1, cka-2, ckb-2, ckb-4, cki-2, ckr-1, cks-1, cku-70, cku-80, cky-1, cla-1, clc-10, clc-13, clc-15, clc-19, clc-24, clc-26, clc-27, clc-28, clc-3, clc-32, clc-6, cle-1, clec-1,
clec-100, clec-101, clec-105, clec-107, clec-109, clec-11, clec-116, clec-117, clec-12, clec-120, clec-121, clec-122, clec-124, clec-125, clec-127, clec-130, clec-131, clec-133, clec-134, clec-135, clec-136, clec-137, clec-138, clec-140, clec-141,
clec-143, clec-146, clec-147, clec-148, clec-149, clec-150, clec-153, clec-156, clec-157, clec-160, clec-162, clec-163, clec-164, clec-165, clec-171, clec-172, clec-173, clec-174, clec-178, clec-179, clec-182, clec-184, clec-186, clec-188, clec-189,
clec-190, clec-193, clec-195, clec-196, clec-20, clec-204, clec-205, clec-208, clec-210, clec-211, clec-214, clec-216, clec-219, clec-22, clec-221, clec-222, clec-224, clec-227, clec-231, clec-234, clec-244, clec-245, clec-246, clec-247, clec-248,
clec-249, clec-25, clec-253, clec-255, clec-256, clec-257, clec-259, clec-260, clec-262, clec-264, clec-265, clec-27, clec-28, clec-29, clec-31, clec-32, clec-39, clec-42, clec-44, clec-47, clec-49, clec-5, clec-51, clec-52, clec-57,
clec-59, clec-6, clec-61, clec-66, clec-68, clec-69, clec-71, clec-73, clec-74, clec-75, clec-78, clec-79, clec-8, clec-80, clec-82, clec-83, clec-86, clec-88, clec-90, clec-91, clec-92, clec-94, clec-99, clh-2, clic-1,
clik-1, clip-1, clk-2, cln-3.2, cln-3.3, clp-1, clp-3, clp-8, clpf-1, cls-1, cls-3, clsp-1, cmd-1, cmt-1, cnc-1, cnc-2, cnc-3, cnc-8, cnd-1, cnep-1, cng-1, cng-2, cng-3, cni-1, cnnm-3,
cnp-3, cnt-1, cnt-2, coel-1, cof-2, cog-1, cogc-1, cogc-3, cogc-6, cogc-8, coh-3, coh-4, col-10, col-101, col-103, col-104, col-105, col-106, col-107, col-108, col-109, col-110, col-113, col-115, col-116,
col-118, col-119, col-12, col-120, col-121, col-124, col-126, col-127, col-129, col-131, col-133, col-137, col-138, col-139, col-14, col-140, col-141, col-142, col-143, col-145, col-146, col-147, col-148, col-149, col-150,
col-151, col-152, col-154, col-155, col-156, col-157, col-159, col-164, col-165, col-167, col-17, col-170, col-172, col-173, col-177, col-178, col-179, col-180, col-181, col-182, col-184, col-185, col-187, col-19, col-2,
col-20, col-34, col-38, col-39, col-41, col-43, col-45, col-46, col-47, col-48, col-49, col-54, col-55, col-56, col-58, col-62, col-63, col-64, col-65, col-68, col-69, col-7, col-71, col-74, col-77,
col-78, col-79, col-80, col-81, col-85, col-86, col-87, col-88, col-89, col-91, col-95, col-98, col-99, com-1, comt-1, comt-2, copb-1, copd-1, cope-1, copz-1, coq-1, coq-3, coq-4, coq-5, coq-6,
cosa-1, cox-10, cox-11, cox-15, cox-19, cox-4, cox-5B, cox-6B, cox-6C, cox-7C, cpar-1, cpd-1, cpd-2, cpf-1, cpf-2, cpg-18, cpg-2, cpg-7, cpg-8, cpi-1, cpin-1, cpn-2, cpna-1, cpna-2, cps-6,
cpsf-3, cpsf-4, cpt-1, cpt-3, cpt-4, cpx-1, cpx-2, cpz-2, cra-1, crb-1, crb-3, crh-2, cri-1, crim-1, crls-1, crml-1, crn-1, crn-3, crn-4, crn-5, crn-6, crn-7, cror-1, cror-2, crp-1,
crt-1, crtc-1, csb-1, csk-1, csn-1, csn-2, csn-3, csn-4, csn-5, csn-6, csnk-1, csp-3, cst-1, ctbp-1, cTel3X.1, ctf-18, ctf-4, ctf-8, ctg-1, cth-1, cth-2, ctl-1, ctl-2, ctn-1, ctns-1,
ctsa-1.1, ctsa-4.1, cua-1, cul-2, cul-3, cul-4, cup-14, cup-2, cup-5, cut-1, cut-2, cut-3, cut-5, cutc-1, cutl-11, cutl-13, cutl-15, cutl-16, cutl-17, cutl-18, cutl-25, cutl-27, cutl-28, cutl-29, cutl-4,
cutl-5, cutl-6, cutl-7, cutl-9, cwc-15, cwf-19L1, cwp-1, cwp-2, cwp-3, cwp-4, cya-2, cyc-1, cyc-2.2, cyd-1, cyh-1, cyk-3, cyk-4, cyl-1, cylc-1, cyn-1, cyn-10, cyn-11, cyn-13, cyn-15, cyn-16,
cyn-2, cyn-4, cyn-9, cyp-13A1, cyp-13A10, cyp-13A11, cyp-13A12, cyp-13A2, cyp-13A3, cyp-13B1, cyp-13B2, cyp-14A2, cyp-25A4, cyp-25A5, cyp-25A6, cyp-29A3, cyp-29A4, cyp-32A1, cyp-32B1, cyp-33A1, cyp-33C1, cyp-33C11, cyp-33C12, cyp-33C3, cyp-33C4,
cyp-33C5, cyp-33C6, cyp-33C7, cyp-33D3, cyp-33E1, cyp-33E2, cyp-34A10, cyp-34A6, cyp-34A7, cyp-34A8, cyp-35A1, cyp-35B1, cyp-35B2, cyp-36A1, cyp-37A1, cyp-42A1, cysl-2, cysl-3, cytb-5.2, cyts-1, cyy-1, czw-1, D1007.3, D1007.9, D1022.3,
D1022.4, D1025.11, D1044.1, D1046.2, D1046.4, D1054.10, D1054.3, D1054.5, D1069.3, D1081.4, D1081.5, D1081.6, D1086.12, D1086.19, D1086.5, D2005.1, D2005.3, D2005.6, D2005.7, D2007.2, D2023.4, D2024.10, D2024.4, D2030.11, D2030.2,
D2030.7, D2030.8, D2045.7, D2045.9, D2062.13, D2062.5, D2063.1, D2092.10, D2092.4, D2096.12, D2096.5, daam-1, daao-1, dab-1, dac-1, daf-12, daf-14, daf-15, daf-19, daf-2, daf-25, daf-36, daf-37, daf-4, daf-41,
daf-7, dagl-2, dao-6, dap-1, dat-1, dbd-10, dbd-14, dbd-15, dbd-16, dbd-17, dbd-19, dbd-20, dbd-3, dbd-5, dbd-6, dbd-9, dbn-1, dbt-1, dcap-1, dcap-2, dcar-1, dcn-1, dcs-1, dct-10, dct-12,
dct-13, dct-15, dct-18, dct-19, dct-8, dct-9, ddb-1, ddl-1, ddl-2, ddn-1, ddo-1, ddp-1, ddr-2, ddx-10, ddx-19, ddx-23, ddx-27, ddx-35, ddx-46, ddx-52, deb-1, decr-1.1, decr-1.3, deg-3, degl-1,
degl-2, degt-1, del-3, del-5, del-6, del-8, del-9, delm-1, delm-2, deps-1, der-2, des-2, dgat-2, dgk-5, dgn-3, dgtr-1, DH11.2, DH11.5, dhc-3, dhc-4, dhcr-24, dhcr-7, dhfr-1, dhgd-1, dhhc-1,
dhhc-10, dhhc-11, dhhc-13, dhhc-2, dhhc-3, dhhc-4, dhhc-7, dhhc-8, dhhc-9, dhp-1, dhps-1, dhs-1, dhs-11, dhs-14, dhs-15, dhs-17, dhs-20, dhs-21, dhs-22, dhs-23, dhs-26, dhs-3, dhs-31, dhs-4, dhs-6,
dhs-7, dhs-8, dhs-9, dib-1, did-2, die-1, dig-1, dip-2, dis-3, djr-1.1, djr-1.2, dkc-1, dkf-2, dlat-2, dlc-1, dlc-2, dlc-3, dlc-4, dlc-5, dlc-6, dlg-1, dli-1, dlk-1, dmd-10, dmd-4,
dmd-5, dmd-8, dml-1, dmsr-11, dmsr-13, dmsr-14, dmsr-16, dmsr-4, dmsr-5, dmsr-8, dmsr-9, dna-2, dnc-2, dnc-4, dnc-5, dnj-1, dnj-11, dnj-12, dnj-13, dnj-14, dnj-15, dnj-16, dnj-17, dnj-2, dnj-21,
dnj-22, dnj-23, dnj-24, dnj-25, dnj-26, dnj-28, dnj-30, dnj-5, dnj-8, dnj-9, dnpp-1, dock-11, dod-18, dod-22, dod-3, dolk-1, dom-3, dop-1, dop-2, dop-3, dop-4, dop-6, dos-1, dos-2, dos-3,
dot-1.1, dot-1.5, doxa-1, dpf-2, dpf-3, dpf-4, dpf-5, dpf-6, dph-2, dph-3, dph-5, dph-6, dpm-1, dpm-3, dpr-1, dpsm-1, dpt-1, dpy-1, dpy-10, dpy-11, dpy-13, dpy-18, dpy-19, dpy-20, dpy-23,
dpy-28, dpy-3, dpy-30, dpy-4, dpy-5, dpy-6, dpy-7, dpy-8, dpy-9, drag-1, drap-1, drd-1, drd-10, drd-5, drd-50, drl-1, drp-1, dsb-2, dsbn-1, dsc-1, dsl-1, dsl-4, dsl-6, dss-1, dtmk-1,
duo-1, duo-2, dus-2, dut-1, duxl-1, dvc-1, dxbp-1, DY3.8, dyc-1, dyci-1, dyf-18, dyf-2, dyf-3, dyf-5, dyf-6, dyf-7, dylt-2, dylt-3, dyrb-1, dys-1, E01A2.8, E01G4.3, E01G4.5, E01G6.2, E02A10.3,
E02C12.6, E02D9.1, E02H1.1, E02H1.5, E02H1.6, E02H4.2, E02H4.4, E02H4.6, E02H4.8, E02H9.2, E02H9.3, E02H9.4, E02H9.9, E03H12.7, E03H4.11, E03H4.2, E03H4.3, E03H4.4, E04F6.10, E04F6.12, E04F6.6, E04F6.9, eak-4, eak-7, eakr-1,
eakr-2, eas-1, eat-16, eat-17, eat-4, ebp-1, ebp-2, ech-4, ech-5, ech-6, eco-1, ecps-1, ecps-2, ect-2, edc-4, eea-1, EEED8.12, EEED8.13, EEED8.14, EEED8.18, EEED8.2, EEED8.3, EEED8.4, eef-1A.1, eef-1A.2,
eef-1G, eel-1, eelo-1, efa-6, efl-1, efl-2, efn-2, efr-3, eftu-2, egal-1, EGAP1.1, EGAP5.1, EGAP9.3, egas-3, egas-4, egc-3, egg-1, egg-2, egg-3, egg-4, egg-5, egg-6, egl-2, egl-20, egl-21,
egl-23, egl-26, egl-27, egl-30, egl-4, egl-43, egl-6, egli-1, ego-1, egrh-2, ehn-3, ehs-1, eif-2A, eif-2Bbeta, eif-2Bepsilon, eif-2D, eif-3.B, eif-3.C, eif-3.D, eif-3.E, eif-3.G, eif-3.H, eif-3.K, eipr-1, ekl-1,
ekl-4, ekl-7, elac-2, elf-1, elk-2, elks-1, elli-1, elmd-1, elo-4, elo-5, elo-6, elo-7, elo-8, elo-9, elp-1, elpc-1, elpc-2, elpc-3, elpc-4, elt-3, elt-4, elt-6, emb-1, emb-27, emc-2,
emr-1, end-3, endu-1, endu-2, enee-1, enpp-1, enri-1, ensh-1, ent-3, ent-5, ent-6, ent-7, enu-3.4, eol-1, epac-1, epc-1, epg-3, epg-9, ephx-1, epic-3, eppl-1, eps-8, ept-1, era-1, eral-1,
erd-2.2, erg-28, ergi-1, ergi-2, ergi-3, ergo-1, eri-5, eri-9, erl-1, ess-2, etc-1, etfa-1, etr-1, ets-4, ets-5, eva-1, evl-18, evl-20, exc-1, exc-13, exc-14, exc-4, exc-5, exoc-8, exos-3,
exos-4.1, exos-4.2, exos-7, exos-8, exos-9, exp-1, exp-2, eya-1, eyg-1, F01D5.10, F01D5.2, F01D5.3, F01D5.5, F01D5.7, F01E11.17, F01F1.11, F01F1.14, F01F1.15, F01F1.3, F01G10.10, F01G10.4, F01G10.9, F01G12.1, F01G12.18, F01G12.6,
F01G4.4, F01G4.6, F02A9.1, F02A9.7, F02C12.1, F02C12.2, F02C9.1, F02D10.3, F02D10.6, F02D8.1, F02E11.4, F02E9.1, F02E9.3, F02E9.5, F02E9.7, F02H6.3, F02H6.6, F07A11.1, F07A11.5, F07A5.4, F07B10.4, F07B7.13, F07B7.2, F07B7.8, F07C3.16,
F07C3.3, F07C3.9, F07C4.6, F07C6.4, F07C6.6, F07E5.5, F07E5.7, F07E5.8, F07E5.9, F07F6.8, F07G11.1, F07G11.7, F07G6.10, F07G6.5, F07G6.9, F07H5.10, F08A7.1, F08A8.8, F08B12.4, F08B4.3, F08B6.1, F08C6.5, F08D12.12, F08D12.2, F08D12.3,
F08D12.7, F08F1.3, F08F1.4, F08F1.9, F08F3.1, F08F3.6, F08F8.10, F08F8.7, F08F8.9, F08G12.1, F08G2.5, F08G5.3, F09A5.2, F09B12.3, F09B12.7, F09B9.4, F09B9.5, F09C11.1, F09C12.2, F09C12.8, F09C6.11, F09C6.12, F09C6.13, F09C6.14, F09C6.15,
F09C6.16, F09C8.1, F09C8.2, F09D12.2, F09E10.1, F09E10.7, F09E5.7, F09F9.5, F09G2.2, F09G2.8, F09G8.10, F09G8.7, F10A3.16, F10A3.4, F10C1.1, F10C1.9, F10C2.7, F10D11.2, F10D11.5, F10D2.12, F10D7.3, F10D7.4, F10D7.5, F10E7.2, F10E7.6,
F10E7.9, F10E9.4, F10E9.5, F10G2.1, F10G2.2, F10G7.12, F10G7.6, F10G7.9, F10G8.1, F10G8.9, F11A1.2, F11A10.5, F11A5.13, F11A5.5, F11A5.9, F11C1.10, F11C1.9, F11C7.7, F11D11.4, F11D5.1, F11D5.5, F11D5.6, F11E6.4, F11E6.6, F11E6.8

Transcription factor: F19F10.1 (ETS domain-containing protein)
